# HDAC3

Organism: Homo sapiens
Source: miEAA, TransmiR Transcription factors precursor

microRNAs (64):
hsa-mir-10396a hsa-mir-12114 hsa-mir-12135 hsa-mir-1244-1 hsa-mir-1278 hsa-mir-1292 hsa-mir-1293 hsa-mir-1296 hsa-mir-151a hsa-mir-181a-1 hsa-mir-1843 hsa-mir-195 hsa-mir-30d hsa-mir-31 hsa-mir-3115 hsa-mir-342 hsa-mir-3605 hsa-mir-3620 hsa-mir-3648-2 hsa-mir-3650 hsa-mir-3926-1 hsa-mir-4263 hsa-mir-4469 hsa-mir-4470 hsa-mir-4485
hsa-mir-449a hsa-mir-449b hsa-mir-449c hsa-mir-4515 hsa-mir-4519 hsa-mir-4523 hsa-mir-4668 hsa-mir-4669 hsa-mir-4688 hsa-mir-4714 hsa-mir-4745 hsa-mir-4767 hsa-mir-5585 hsa-mir-570 hsa-mir-590 hsa-mir-601 hsa-mir-607 hsa-mir-6132 hsa-mir-619 hsa-mir-634 hsa-mir-663a hsa-mir-6767 hsa-mir-6779 hsa-mir-6808 hsa-mir-6813
hsa-mir-6816 hsa-mir-6818 hsa-mir-6837 hsa-mir-6869 hsa-mir-7112 hsa-mir-7150 hsa-mir-762 hsa-mir-8075 hsa-mir-941-1 hsa-mir-941-2 hsa-mir-941-3 hsa-mir-941-4 hsa-mir-941-5 hsa-mir-96
